Disease: cataract 11 multiple types
Species: Xenopus tropicalis
Database: Alliance of Genome Resources disease annotations
Description: A cataract that has material basis in heterozygous mutation in the PITX3 gene on chromosome 10q24.
Identifier: DOID:0110249
Synonyms: CPP4; CTPP4; CTRCT11; posterior polar cataract 11; posterior polar cataract 11 with microphthalmia and neurodevelopmental abnormalities; posterior polar cataract 4
Parent terms: is a autosomal dominant disease; is a autosomal recessive disease; is a cataract
Evidence codes: IEA electronic annotation

Associated genes (1):
- pitx3 (paired like homeodomain 3): implicated via orthology, IEA based on PITX3 (Hsa)
